# ciliary neurotrophic factor receptor complex (GO:0070110)

Organism: Homo sapiens
Source: miEAA, GO Annotations indirect mature

microRNAs (186):
hsa-let-7a-5p, hsa-let-7b-5p, hsa-let-7c-3p, hsa-let-7c-5p, hsa-let-7d-5p, hsa-let-7e-5p, hsa-let-7f-5p, hsa-let-7g-5p, hsa-let-7i-5p, hsa-miR-1184, hsa-miR-124-3p, hsa-miR-125b-5p, hsa-miR-126-5p, hsa-miR-1277-3p, hsa-miR-1277-5p, hsa-miR-1292-3p, hsa-miR-1303, hsa-miR-1304-3p, hsa-miR-1307-3p, hsa-miR-134-5p, hsa-miR-142-3p, hsa-miR-1537-3p, hsa-miR-190a-3p, hsa-miR-190a-5p, hsa-miR-190b-5p,
hsa-miR-1915-3p, hsa-miR-192-5p, hsa-miR-202-3p, hsa-miR-2052, hsa-miR-20b-3p, hsa-miR-215-5p, hsa-miR-219a-1-3p, hsa-miR-221-5p, hsa-miR-223-3p, hsa-miR-223-5p, hsa-miR-2355-3p, hsa-miR-23a-3p, hsa-miR-25-3p, hsa-miR-26b-5p, hsa-miR-302c-3p, hsa-miR-3118, hsa-miR-3137, hsa-miR-3164, hsa-miR-3177-5p, hsa-miR-32-5p, hsa-miR-329-3p, hsa-miR-331-5p, hsa-miR-335-3p, hsa-miR-335-5p, hsa-miR-34a-5p,
hsa-miR-34b-3p, hsa-miR-34c-5p, hsa-miR-3619-3p, hsa-miR-362-3p, hsa-miR-363-3p, hsa-miR-367-3p, hsa-miR-3908, hsa-miR-3924, hsa-miR-3941, hsa-miR-3942-5p, hsa-miR-4252, hsa-miR-4272, hsa-miR-4284, hsa-miR-4328, hsa-miR-4330, hsa-miR-4418, hsa-miR-4438, hsa-miR-4458, hsa-miR-4473, hsa-miR-449b-3p, hsa-miR-4500, hsa-miR-4501, hsa-miR-451a, hsa-miR-4529-5p, hsa-miR-4638-5p,
hsa-miR-4650-3p, hsa-miR-4661-5p, hsa-miR-4678, hsa-miR-4695-3p, hsa-miR-4703-5p, hsa-miR-4720-3p, hsa-miR-4722-3p, hsa-miR-4726-3p, hsa-miR-4729, hsa-miR-4738-3p, hsa-miR-4753-3p, hsa-miR-4766-3p, hsa-miR-4768-5p, hsa-miR-4778-5p, hsa-miR-4782-5p, hsa-miR-4789-5p, hsa-miR-4793-5p, hsa-miR-4795-3p, hsa-miR-4804-3p, hsa-miR-488-5p, hsa-miR-495-3p, hsa-miR-5011-5p, hsa-miR-509-3-5p, hsa-miR-509-5p, hsa-miR-510-3p,
hsa-miR-511-3p, hsa-miR-512-3p, hsa-miR-515-5p, hsa-miR-516b-5p, hsa-miR-5197-5p, hsa-miR-519d-5p, hsa-miR-519e-5p, hsa-miR-520f-3p, hsa-miR-548a-5p, hsa-miR-548ab, hsa-miR-548ad-5p, hsa-miR-548ae-3p, hsa-miR-548ae-5p, hsa-miR-548ah-3p, hsa-miR-548aj-3p, hsa-miR-548ak, hsa-miR-548am-3p, hsa-miR-548am-5p, hsa-miR-548ap-5p, hsa-miR-548aq-3p, hsa-miR-548aq-5p, hsa-miR-548ar-5p, hsa-miR-548as-5p, hsa-miR-548at-3p, hsa-miR-548au-5p,
hsa-miR-548av-5p, hsa-miR-548ay-3p, hsa-miR-548ay-5p, hsa-miR-548b-5p, hsa-miR-548bb-5p, hsa-miR-548c-5p, hsa-miR-548d-5p, hsa-miR-548h-5p, hsa-miR-548i, hsa-miR-548j-3p, hsa-miR-548j-5p, hsa-miR-548k, hsa-miR-548l, hsa-miR-548o-5p, hsa-miR-548p, hsa-miR-548w, hsa-miR-548x-3p, hsa-miR-548y, hsa-miR-5582-3p, hsa-miR-5589-3p, hsa-miR-559, hsa-miR-5680, hsa-miR-5688, hsa-miR-5695, hsa-miR-570-3p,
hsa-miR-5706, hsa-miR-590-3p, hsa-miR-603, hsa-miR-6073, hsa-miR-6074, hsa-miR-615-3p, hsa-miR-619-5p, hsa-miR-630, hsa-miR-6504-3p, hsa-miR-6507-3p, hsa-miR-6509-5p, hsa-miR-653-5p, hsa-miR-6727-3p, hsa-miR-6741-3p, hsa-miR-6747-3p, hsa-miR-676-3p, hsa-miR-6764-5p, hsa-miR-6790-3p, hsa-miR-6807-5p, hsa-miR-6809-3p, hsa-miR-6820-3p, hsa-miR-6821-3p, hsa-miR-6833-3p, hsa-miR-6840-3p, hsa-miR-6867-5p,
hsa-miR-6890-3p, hsa-miR-708-5p, hsa-miR-7151-3p, hsa-miR-7156-3p, hsa-miR-7852-3p, hsa-miR-8054, hsa-miR-8485, hsa-miR-892a, hsa-miR-92a-3p, hsa-miR-92b-3p, hsa-miR-98-5p
